phosphoribosylglycinamide formyltransferase activity
Dictyostelium discoideum, Gene Ontology annotations

Catalysis of the reaction: 10-formyltetrahydrofolate + N1-(5-phospho-D-ribosyl)glycinamide = tetrahydrofolate + N2-formyl-N1-(5-phospho-D-ribosyl)glycinamide.

Identifier: GO:0004644
Parent terms: is a hydroxymethyl-, formyl- and related transferase activity
Aspect: molecular function
Evidence codes: IBA biological aspect of ancestor; IEA electronic annotation; ISS sequence or structural similarity

Genes annotated directly (1):
- purN (phosphoribosylglycinamide formyltransferase): enables, IEA; ISS; IBA
